# macrophage derived foam cell differentiation

Organism: Mus musculus
Source: Gene Ontology annotations
Aspect: biological process
Evidence codes: IEA electronic annotation; IMP mutant phenotype; ISO sequence orthology

The process in which a monocyte acquires the specialized features of a foam cell. A foam cell is a type of cell containing lipids in small vacuoles and typically seen in atherosclerotic lesions, as well as other conditions.

Genes annotated directly (3):
- Wnt5a (WNT family member 5A): involved in, IEA; ISO
- Soat1 (sterol O-acyltransferase 1): involved in, IEA; ISO
- Selenok (selenoprotein K): acts upstream of or within, IMP PMID:23444136

Identifier: GO:0010742
Parent terms: is a foam cell differentiation
